# positive regulation of translational elongation

Organism: Candida tropicalis MYA-3404
Source: Gene Ontology annotations
Aspect: biological process
Evidence codes: IEA electronic annotation

Any process that activates or increases the frequency, rate or extent of translational elongation.

Genes annotated directly (2):
- ANB1 (translation elongation factor eIF-5A): acts upstream of or within, IEA
- CTRG_06245 (eukaryotic translation initiation factor 5A): acts upstream of or within, IEA

Identifier: GO:0045901
Synonyms: up regulation of translational elongation; up-regulation of translational elongation; upregulation of translational elongation
Parent terms: is a regulation of translational elongation; is a positive regulation of translation
Regulates: positively regulates translational elongation
